microRNA set: Zkscan1
Species: Mus musculus
Database: miEAA, miRTarBase mature

microRNAs (9):
mmu-miR-26a-5p mmu-miR-340-5p mmu-miR-692 mmu-miR-425-5p mmu-miR-9-5p mmu-miR-149-5p mmu-miR-362-5p mmu-miR-15a-5p mmu-miR-19b-3p
